Organism: Homo sapiens
Source: LncTarD

Positively regulated targets (1):
- CXCR4 (C-X-C motif chemokine receptor 4): Osteoarthritis, ceRNA(miR-301a), cell injury(+); PMID 29414810

Regulator (lncRNA or gene): RP11-445H22.4 (KCNK15 and WISP2 antisense RNA 1)
